Organism: Candida dubliniensis CD36
Source: Gene Ontology annotations
Aspect: molecular function
Evidence codes: IEA electronic annotation

Genes annotated directly (1):
- CD36_45750 (apyrase): enables, IEA

GO term: UDP phosphatase activity
Catalysis of the reaction: UDP + H2O = UMP + phosphate.
Identifier: GO:0045134
Synonyms: UDP phosphohydrolase activity; uridine-diphosphatase activity
Parent terms: is a nucleoside diphosphate phosphatase activity
